Organism: Homo sapiens
Source: Alliance of Genome Resources disease annotations
Evidence codes: IAGP association of genotype and phenotype

Associated genes (1):
- GATA1 (GATA binding protein 1): implicated, IAGP

Disease: X-linked dyserythropoietic anemia
An anemia characterized by early-onset anemia and bone marrow erythroid hypoplasia with variable neutropenia that has material basis in hemizygous splice-site mutation in the GATA1 gene on chromosome Xp11.23. This mutaion impairs expression of the long isoform of GATA1 but expression of a short form is seen.
Identifier: DOID:0112156
Synonyms: XLANP; X-linked anemia with/without neutropenia and/or platelet abnormalities; X-linked anemia with or without neutropenia and/or platelet abnormalities; X-linked dyserythropoietic anemia with abnormal platelets and neutropenia
Parent terms: is a X-linked recessive disease; is a neutropenia; is a blood platelet disease; is a anemia
